Organism: Homo sapiens
Source: ChEA3 tissue library, all tissues
Content: genes co-expressed with the factor in samples of this tissue

Co-expressed genes (299):
PHOX2B, HAND2, NBAS, PHOX2A, LRATD1, DDX1, ANTXR1, GFRA2, CHRNA3, MYCN, TMPRSS15, SLC6A2, EML5, DQX1, CHAT, KIF26A, DOK4, TBX2, SHD, CEP44, FAM222A, RET, MARCHF11, MAB21L2, THSD7B,
UNC5B, TWIST1, RGS5, ALK, IGFBPL1, CBX2, FAM163A, WDR74, CCKAR, PRSS12, PRPH, CCT3, AL589743.1, ALYREF, UNC5C, RCOR2, KIF21A, MAB21L1, CLVS2, CBX1, PLEKHA6, DBH, AVPR1A, NTRK1, XKR7,
SAMD11, MTCL3, ATOH8, SLC18A3, AC009336.19, ADAM22, HOXD9, SLIT3, PLXNA4, CHRNB2, MEIS1, KLHL13, CDH24, HAND1, TMPO, EXOC7, DCAF7, GPRIN1, GRK3, ASS1, E2F1, SLC10A4, HDGF, SMAD9, CYP26B1,
ZNF354B, PIP5K1A, YBX1, DHX40, CCAR2, MTMR4, CRYBG3, SSTR2, UBE2O, HMX1, NPLOC4, C14orf132, RP3-403A15.5, PANK3, CALCB, DBN1, H3C1, KREMEN1, HOXD13, CERK, SRSF1, FSCN1, INSM2, FOXK2, KPNB1,
ZNF664, ARHGAP36, IGF2BP1, KIF26B, PRKDC, TOMM20, SORCS1, STRA6, HOXD8, NME2, KCNB2, PRRT4, KDM1A, HNRNPU, FAM167A, STAC, UBTF, ILF3, H4C4, TBCD, DUXAP9, H2AC14, B4GALNT4, PRCD, SLC6A15,
CRACD, TBC1D16, TENM4, BRIP1, NME1, ACLY, DRGX, PLCG1, SPTBN2, NT5DC2, ATXN7L3, SETDB1, WDR45B, CLPB, TNPO1, INSRR, POLR3D, LRRC59, KNTC1, NUP205, GCN1, SHC1, KCNG1, CBX8, H1-5,
PCOLCE, DUS1L, H4C13, FTSJ3, GTF2I, CHD4, EFTUD2, POLE, H3C6, XPO5, SACK1A, UTP20, SKP2, GPS1, SMARCD1, PYCR1, IGSF3, SMAD6, MDN1, CNTFR, GATA2, UBE2S, MBTD1, LMNB1, BARX1,
DKK2, APH1A, ILF2, LMNB2, POLR1A, BEND4, MCC, PLEKHG4, MSI2, H4C14, ZNF124, SRSF2, COA7, PODXL2, DHX8, SMG5, H2AC4, NDC1, RPTOR, AFAP1, ESPL1, SMARCA4, DHX9, SNRNP200, TMEM181,
MCM2, H2AC20, TUB, H3C2, TMEM237, NTN3, URB2, RIMS3, SMG8, NONO, DDX42, BRCA1, CCT7, H3C13, CYGB, NRBP1, LRPPRC, RALGDS, UBFD1, MED13, DHX37, PES1, CCNL2, H3C15, H3C14,
INCENP, GTF3C1, HOXD3, H3C8, MEX3A, PFAS, SENP3, TCF3, CENPV, PTAR1, HEATR1, DDB1, OGDHL, KIFC1, USP5, NSG2, CEP131, TBKBP1, MAZ, PHB2, FAM168B, UBAP2L, IPO7, CHD3, RGS4,
UBQLN4, CYB561, FBXL21P, ADGRL2, PPEF2, ANKRD13B, LDB1, ASPM, BAZ1B, HGS, WDR3, ESRRG, CDK5RAP3, LAYN, EIF3B, ARHGEF25, RNF144A, MACROH2A2, PDCD11, CENPF, SSRP1, CLTC, NUP85, DYRK2, PRPF8,
SMARCD2, KCNH2, H3C7, PRC1, SPINDOC, TP53BP2, THBS3, EXO1, SCARF2, UBA2, MAGEA10, DYNC1H1, NSD2, CHRNA5, DDC, KIF20A, ZNF704, TMEM132A, ELAVL4, H2AC19, PHB1, IQGAP3, PCBP4, TNPO2

Transcription factor: TLX2 (T cell leukemia homeobox 2)
